OR2H2 (Homo sapiens): relations recorded in curated interaction databases

OR2H2 interacts with LRRC8D (BioGRID) [PMID 33961781]; SERPINB8 (BioGRID) [PMID 33961781].